Organism: Homo sapiens
Source: ChEA3 tissue library, circulatory
Content: genes co-expressed with the factor in samples of this tissue

Co-expressed genes (300):
C1orf167, RP11-484L7.1, ST8SIA1, AC000367.1, EFCAB11, TRIM72, IBA57, CYP1A2, MARVELD3, CFAP251, ZBTB8B, SPATA17, CNR2, CYP3A5, SLC25A45, CHDH, CTC-479C5.12, BCORP1, ZNF835, VDAC1P8, ANKS4B, TTPA, TLR10, GSTO2, ZNF284,
CEP43, KLK11, ZNF268, EIF3EP2, PLA2G4D, CDKL1, MEFV, C10orf67, ZNF121, NOS2P3, CHST5, THRB, ACVR2B, RSKR, BSND, RP11-10O17.1, MACC1, MOGAT3, KCNJ14, TTYH1, FUT9, CTD-2521M24.4, CCNB3P1, TMEM68, SKIDA1,
PAN3, ANKS1B, EML6, DDX25, BCL2L14, EFNA5, SOCS2, SLC36A2, SLC3A1, PHACTR3, GIPR, PXYLP1, PCDHB1, RP11-480I12.9, PATJ, UBE2D4, TPM4P1, RP11-15G8.1, FFAR2, MRLN, AICDA, NABP1, HOMER2, ONECUT3, KLLN,
PER2, CA5A, TTC22, C12orf60, RP5-1198O20.5, ZNF462, SOX11, RNF157, FAM76A, ABHD1, GAN, KCNG4, RIC8B, AC007040.11, CTSW, MTHFD2P1, MOBP, AC002429.5, CEACAM8, LDLRAD1, RP11-503N18.5, LILRA5, OR51E2, STK31, SCYL3,
GCNT3, CHST12, ADD2, CNNM2, CPEB1, ZNF114, SENP7, KB-1980E6.2, MARCHF6, PPIL6, LCMT2, METTL16, CNDP1, RP5-994D16.11, CRIPTO3, ZNF662, ADAM29, CICP27, EYA1, NR6A1, PSPN, KLRK1, AC005176.2, MS4A10, STPG1,
ABC7-42418200C9.1, PAQR8, CA6, CRPPA, DLX6, MYO15A, AC010287.1, FZD5, RPSAP36, CADM1, FAM186A, GSDMA, SYT12, ALG14, ANKRD22, RP11-111M22.2, DCAF4L1, ABHD18, VWA5B1, CCDC158, PDZD7, GPR157, RIC3, LLNLF-187D8.1, GEMIN6,
ARHGAP44, RP11-617J18.1, LIN52, NPAS3, SLC7A9, GPM6B, PHACTR1, RAB12, ZBTB8A, LUZP2, MSR1, SENP5, POU2F3, CIROZ, UQCRHL, AFMID, AC003045.1, AC006133.3, AC012497.2, AC073987.2, BPY2, BPY2B, BPY2C, CA5AP1, CTB-14A14.1,
CTD-2526A2.6, DEFB128, DUSP21, GPM6BP3, GSTA6P, IGLVV-66, LRRC34P1, MARK2P12, MED15P4, MTCO2P25, MTND4LP10, MTND4P18, OR2AH1P, OR2T27, OR4A2P, OR4G4P, PIGPP4, RP1-32I10.11, RP1-37N7.6, RP11-113D6.9, RP11-159K7.1, RP11-169E6.3, RP11-268P4.2, RP11-419C19.1, RP11-432M8.17,
RP11-536P16.8, RP11-655G22.2, RP11-775E10.1, RP11-983G14.2, RP13-34L8.7, RPSAP34, TBC1D3P4, TP53TG3GP, TRIM60P15, TUBB4BP4, VN1R34P, WI2-88277B6.1, METTL2A, TEDDM1, CAMK2B, GGT6, KCNJ16, OPRK1, ZNF333, CLEC3A, MINAR2, SLC15A1, SERPINB10, ARHGEF26, KCNT1,
KCNH6, SRARP, C2orf68, G6PC2, IGKV2D-38, IGLJ4, IGLV3-29, RP11-1072N2.4, RP11-1315F8.2, RP11-132E11.3, RP11-168P6.2, RP11-322N21.2, RP11-336A10.7, RP11-353J17.3, RP11-380I20.2, RP11-657G5.2, RP11-813B8.2, SLC25A18P1, SQSTM1P1, ELOCP14, ELOCP7, LPIN3, BCDIN3D, ZSCAN4, BACH2,
ZNF492, PPM1K, RP4-701O16.5, IGHV3OR16-16, OR6C71P, TCF24, ZNF280B, SLC17A8, RP11-362F19.2, RP11-492D6.3, SLC5A5, SCN2B, CST9LP1, LCE6A, RP11-554D14.5, RP11-69A21.2, UBTFL11, RIPPLY3, PLD5, PLAG1, RAD52, RP11-10F11.3, AC016907.2, ARHGAP42P3, CKBP1,
OR4R3P, PHB1P14, PPATP2, RP11-229C3.4, RP11-453N3.1, RP11-768G3.1, XXBAC-BPGBPG34I8.2, AC013474.4, RP11-231P20.2, ETFBKMT, AC073135.4, DCLRE1C, LRRC4C, CRIPT, PLA2G2D, FCRL2, SLC35F1, RP11-496B10.1, RPL31P13, PLEKHS1, RP11-629F19.1, AARS1P1, ABC12-47043100G14.2, ABHD17AP7, AC003958.6

Transcription factor: ZNF385C (zinc finger protein 385C)
